# EZH2 27294783 Chip-Seq NPCs Mouse

Organism: Mus musculus
Source: Enrichr library ChEA 2022
Set type: target genes near binding peaks of a transcription factor in ChIP experiments
Resource: https://maayanlab.cloud/chea3/

Genes (1032):
Abca12, Abcb6, Abi2, Abl2, Acadl, Acbd3, Acbd6, Acmsd, Actr1b, Actr3, Adam23, Adamts14, Adarb1, Adcy10, Adhfe1, Adipor1, Ado, Adora1, Adora2a, Aff3, Agap1, Agfg1, Agpat3, Agxt, Ahctf1,
Ahi1, Aim2, Akap12, Akap7, Akt3, Aldh1l2, Aldh8a1, Alpi, Als2, Angptl1, Ank3, Ankar, Ankmy1, Ankrd23, Ankrd24, Ankrd39, Ankrd44, Ankrd45, Anks1b, Ankzf1, Ano4, Ano7, Aox1, Ap1s3, Apaf1,
Apcs, Apobec4, Arfgef1, Arg1, Arhgap18, Arhgef4, Arid5a, Arid5b, Arl4c, Armc2, Armc9, Arpc2, Asb1, Asb18, Ascc3, Ascl1, Asf1a, Asnsd1, Aspm, Astn1, Atf3, Atf6, Atg16l1, Atg5, Atg9a,
Atic, Atp1b1, Atp2b1, Atp2b4, Atp6v1g3, Atp6v1h, Avpr1b, B3galt2, B3gat2, B3gnt7, Bag2, Bard1, Batf3, Bcl2, Bclaf1, Bcr, Bend3, Bend6, Bicc1, Bivm, Bmpr2, Bok, Boll, Btg1, Bzw1,
C1ql2, Cab39, Cabin1, Cacna1e, Cacna1s, Cacybp, Cadm3, Camk1g, Capn2, Capn8, Carf, Casp14, Casp8, Ccar1, Ccdc121, Ccdc138, Ccdc150, Ccdc28a, Ccdc6, Ccdc93, Ccl20, Ccnt2, Ccnyl1, Cd164, Cd244a,
Cd247, Cd28, Cd34, Cd48, Cd55, Cd84, Cdc40, Cdc42bpa, Cdc73, Cdh19, Cdh20, Cdh23, Cdh7, Cdk1, Cdk15, Cdk17, Cdk18, Cdk19, Cdk5r2, Cenpf, Cenpl, Cep350, Cfc1, Cfh, Cfhr1,
Cflar, Chi3l1, Chit1, Chpf, Chrnd, Chst10, Chst11, Chst3, Cited2, Ckap4, Clasp1, Clk1, Clvs2, Cnga3, Cnih3, Cnih4, Cnksr3, Cnnm3, Cnnm4, Cnst, Cntn2, Col10a1, Col13a1, Col18a1, Col19a1,
Col3a1, Col4a3, Col4a4, Col5a2, Col6a1, Col9a1, Cops5, Cops7b, Cops8, Coq10b, Cox5b, Cpa6, Cps1, Cradd, Crb1, Creb1, Creg1, Creg2, Crispld1, Cry1, Cryba2, Cryga, Crygb, Crygc, Crygd,
Cspp1, Csrp1, Ctdsp1, Ctla4, Ctnna3, Ctse, Cul3, Cxcr1, Cxcr2, Cxcr4, Cyp20a1, Cyp27a1, Dcaf6, Dcbld1, Dcn, Ddit4, Ddr2, Ddx18, Ddx59, Cr2, Degs1, Dennd1b, Des, Dgkd, Dhx9,
Dip2a, Dis3l2, Crp, Dnajb12, Dnajb2, Dner, Dnm3, Dnpep, Dock10, Dpp10, Dpt, Dram1, Drc8, Dse, Dsel, Dst, Dstyk, Dtl, Dtymk, Dusp10, Dusp23, Dusp6, Dyrk3, Dytn, Ecel1,
Echdc1, Edar, Edem3, Eea1, Efhc1, Efhd1, Egr2, Eif2d, Eif4e2, Eif5b, Elf3, Elk4, En1, Enah, Enpp1, Enpp3, Epha4, Epm2a, Erbb4, Ercc5, Espnl, Esr1, Esrrg, Etnk2, Exo1,
Eya1, Eya4, F11r, F13b, F5, Fabp7, Fam117b, Fam124b, Fam135a, Fam13c, Fam162b, Fam163a, Fam168b, Fam174a, Fam178b, Fam184a, Fam20b, Fam72a, Fam78b, Farp2, Farsb, Fastkd2, Fbxo28, Fbxo30, Fbxo36,
Fbxo5, Fbxo7, Fcamr, Fev, Fgd6, Fhl2, Fig4, Fmn2, Fmo2, Fmo3, Fmo4, Fmod, Fn1, Foxo3, Frk, Fuca2, Fyn, Fzd5, Fzd7, Gadd45b, Gal3st2, Galnt4, Gas2l3, Gbx2, Gcc2,
Gdap1, Rgs16, Gigyf2, Gin1, Gja1, Gli2, Glrx2, Gls, Glul, Gmppa, Gnaz, Golt1a, Gopc, Gorab, Gpa33, Gpatch2, Gpbar1, Gpc1, Gpr161, Gpr25, Gpr37l1, Gpr39, Gpr45, Gpr52, Gpr55,
Gpr6, Grem2, Grik2, Grm1, Gsta3, Gtf3c3, Gulp1, Hace1, Hbs1l, Hdac2, Hdac4, Hddc2, Hdlbp, Hebp2, Heca, Hecw2, Herc4, Hes6, Hey2, Hhat, Hibch, Hivep2, Hjurp, Hk1, Hlx,
Hmcn1, Hnrnpu, Hs3st5, Hs6st1, Hsd17b7, Hsf2, Hsfy2, Hspd1, Hspe1, Htr2b, Ica1l, Icos, Idh1, Ier5, Ifi209, Ifngr1, Ift54, Igf1, Igfbp2, Igfbp5, Ihh, Ikbke, Ikzf2, Il10, Il17a,
Il17f, Il18r1, Il18rap, Il19, Il1r1, Il1r2, Il1rl1, Il1rl2, Il20ra, Ildr2, Ilkap, Imp4, Inha, Inhbb, Ino80d, Inpp1, Inpp4a, Inpp5d, Insig2, Ints7, Ipcef1, Ipmk, Ipo9, Irs1, Itm2c,
Itpkb, Ivns1abp, Iyd, Jmjd1c, Jph1, Kcnb2, Kcne4, Kcnh1, Elk3, Kcnj10, Kcnj13, Kcnk2, Kcnq5, Kcnt2, Kctd18, Kctd3, Kdm5b, Kdsr, Khdrbs2, Kif14, Kif1a, Kif21b, Kif26b, Kifap3, Klf7,
Klhdc8a, Klhl12, Klhl20, Klhl30, L3mbtl3, Lactb2, Lama2, Lama4, Lamc1, Lamc2, Lancl1, Lax1, Lbr, Lct, Lemd1, Lgr6, Lgsn, Lhx4, Lhx9, Lims1, Lin28b, Lin9, Lipt1, Lman2l, Lmbrd1,
Lmod1, Lmx1a, Lonrf2, Lpgat1, Lrp11, Lrrc20, Lrrc52, Lrrfip1, Lrrn2, Lrrtm3, Lta4h, Ltv1, Ly9, Ly96, Lyg1, Lyg2, Lypd1, Lypla1, Lyplal1, Mael, Map3k5, Map4k4, Mapkapk2, Marcks, Marco,
Mark1, Mars2, Mcm3, Mcm6, Mcm9, Mdh1b, Mdm4, Mff, Mfsd6, Mgat4a, Mgat4c, Mgat5, Mgst3, Mitd1, Mixl1, Mlph, Mogat1, Moxd1, Mpp4, Mpz, Mpzl1, Mreg, Mrpl15, Mrpl30, Mrpl44,
Mrps14, Mrps9, Msc, Mstn, Mthfd1l, Mtrf1l, Myb, Mybl1, Myct1, Myl1, Myo1b, Myoc, Myog, Nab1, Nav1, Nbeal1, Ncf2, Nck2, Nckap5, Ncoa2, Ncoa7, Ncstn, Ndufa10, Ndufb3, Ndufs1,
Nedd1, Nek2, Nek7, Nenf, Neu2, Neu4, Neurl3, Nfasc, Nfyb, Ngef, Nhej1, Nhsl1, Nif3l1, Nkain2, Nmbr, Nme7, Nmnat2, Nms, Nmur1, Nop58, Nos1ap, Npas2, Npbwr1, Npffr1, Nphs2,
Npl, Nppc, Nr1h4, Nr2e1, Nr5a2, Nrbf2, Nrp2, Nt5dc3, Nuak1, Nuak2, Nucks1, Nudt4, Nuf2, Nus1, Nvl, Obsl1, Ogfrl1, Oit3, Olfml2b, Olig3, Oprk1, Oprm1, Optc, Ormdl1, Osgepl1,
Ostm1, Otos, P4ha1, Pah, Pam, Pappa2, Paqr8, Pard3b, Parp1, Pax3, Pbx1, Pcbd1, Pcbp3, Pcdh15, Pcmtd1, Pcnt, Pdc, Pdcd1, Pdcl3, Pde6d, Pde7b, Pdss2, Pecr, Per2, Perp,
Pex3, Pfkfb2, Pgap1, Phactr2, Phf3, Phlpp1, Phyhipl, Pi15, Pid1, Pigc, Pigm, Pign, Pigr, Pik3c2b, Pikfyve, Pkhd1, Pkib, Pkp1, Pla2g12b, Pla2g4a, Plagl1, Plcd4, Plcl1, Pld5, Plekha6,
Plekhb2, Plekhg1, Plekhm3, Pln, Plxna2, Plxnc1, Pm20d1, Pmch, Pms1, Pnkd, Poc1b, Pofut2, Pogk, Polr3b, Popdc1, Popdc3, Pou2f1, Pou3f3, Ppfia4, Ppil3, Ppil4, Ppip5k2, Ppp1r12b, Ppp1r14c, Ppp1r15b,
Ppp1r7, Ppp2r5a, Prdm1, Prdm14, Prdx6, Prelp, Prep, Prex2, Prg4, Prim2, Prkag3, Prlh, Prox1, Prrx1, Psen2, Psmd1, Ptgs2, Pth2r, Ptma, Ptp4a1, Ptpn14, Ptpn18, Ptpn4, Ptprc, Ptprk,
Ptprn, Pwp1, Tns1, Qrsl1, Qsox1, R3hdm1, Rab17, Rab23, Rab32, Rab3gap1, Rab3gap2, Rabgap1l, Rabif, Ralb, Ralgps2, Ramp1, Ranbp2, Raph1, Rasal2, Rassf5, Rassf9, Rb1cc1, Rbbp5, Rbm44, Rc3h1,
Rcor3, Rcsd1, Rdh10, Reep3, Reps1, Resp18, Rev1, Rev3l, Rftn2, Rfx4, Rfx6, Rfx8, Rgl1, Rgs1, Rgs13, Rgs17, Rgs18, Rgs2, Rgs20, Rgs4, Rgs5, Rgs7, Rgs8, Rhbdd1, Rhobtb1,
Ric8b, Rims1, Rnasel, Rnf146, Rnf149, Rnf152, Rnf2, Rnf217, Rnf25, Sag, Rnpep, Rnpepl1, Ros1, Rp1, Rpe, Rpf2, Rpl31, Rpl37a, Rpl7, Rps12, Rps6kc1, Rrp15, Rrs1, Rspo3, Rtkn2,
Rtn4ip1, Rufy4, Rxrg, S100b, Samd3, Samd5, Sash1, Satb2, Sccpdh, Scg2, Scly, Scml4, Sctr, Scyl3, Sdccag8, Sec16b, Sec63, Sele, Selp, Sema4c, Serpinb10, Serpinb11, Serpinb12, Serpinb13, Serpinb2,
Serpinb5, Serpinb7, Serpinb8, Serpinc1, Serpine2, Sertad4, Sesn1, Aig1, Sf3b1, Sf3b5, Sgk1, Sgk3, Sgpp2, Sh3bp4, Sh3rf3, Shisa4, Shprh, Sim1, Slamf1, Slamf6, Slamf9, Slc11a1, Slc16a10, Slc16a14, Slc16a9,
Slc19a2, Slc19a3, Slc22a16, Slc23a3, Slc26a9, Slc29a3, Slc2a12, Slc30a1, Slc30a10, Slc35d3, Slc35f1, Slc35f5, Slc39a10, Slc40a1, Slc41a1, Slc41a2, Slc45a3, Slc4a3, Slc5a8, Slc67a2, Slc9a2, Slc9a4, Slco4c1, Slco5a1, Smap1,
Smarcal1, Smg7, Smpdl3a, Smyd2, Smyd3, Sned1, Snrpe, Sntg1, Soat1, Sobp, Socs2, Sox13, Sox17, Sp100, Sp110, Sp140, Spag16, Spata17, Spata3, Spats2l, Speg, Sphkap, Spock2, Spp2, Srgap2,
Srp9, St18, St8sia4, Stab2, Stat1, Stat4, Stau2, Steap3, Stk11ip, Stk16, Stk17b, Stk25, Stk36, Stradb, Stx11, Stx6, Stxbp5, Sulf1, Sumo1, Susd4, Syn3, Syne1, Syt14, Syt2, Tab2,
Tacr2, Tada1, Tbata, Tbc1d8, Tbpl1, Tbx19, Tcea1, Tcf21, Tdrd5, Terf1, Tfam, Tgfb2, Tgfbrap1, Thap4, Themis, Thsd7b, Timp3, Tiprl, Tlr5, Tm4sf20, Tmbim1, Tmcc2, Tmcc3, Tmeff2, Tmem131,
Tmem14a, Tmem163, Tmem169, Tmem177, Tmem182, Tmem183a, Tmem185b, Tmem198, Tmem200a, Tmem26, Tmem37, Tmem63a, Tmem70, Tmem81, Tmem9, Tmpo, Tnfaip3, Tnfrsf11a, Tnfsf18, Tnfsf4, Tnn, Tnni1, Tnnt2, Tnp1, Tnr,
Tor1aip1, Tor1aip2, Tor3a, Tpd52l1, Tpp2, Tpr, Traf3ip2, Traf5, Trak2, Tram1, Tram2, Trdn, Trip12, Trmt11, Trpa1, Trpm8, Tsen15, Tsga10, Tsn, Tspan15, Tspyl4, Ttll4, Tuba4a, Twist2, Txlnb,
Txndc9, Uap1, Ube2f, Ube2t, Ube2w, Ubxn4, Uchl5, Uck2, Uggt1, Ugt1a1, Ugt1a10, Ugt1a5, Ugt1a9, Unc50, Unc5b, Unc80, Ush2a, Usp37, Usp40, Usp44, Ust, Utrn, Uxs1, Vamp4, Vangl2,
Vcpip1, Vgll2, Vil1, Vip, Vma22, Vps4b, Vta1, Vwc2l, Wasf1, Wdfy1, Wdr12, Wdr26, Wdr64, Wdr75, Wnt10a, Wnt6, Xcl1, Xkr4, Xkr9, Xpr1, Xrcc5, Zap70, Zbtb2, Zbtb24, Zbtb37,
Zc3h11a, Zc3h12d, Zcchc2, Zdbf2, Zfand2b, Zranb3, Zwint

Study: PMID:27294783
